sensory perception of bitter taste (GO:0050913)
Caenorhabditis elegans, WormEnrichr library GO Biological Process 2018

Set type: genes annotated to a Gene Ontology biological process

Genes (10):
egl-4 gcy-27 gcy-33 gcy-34 glr-1 gpa-3 odr-1 qui-1 rgs-1 rgs-3
